# Jervell and Lange-Nielsen syndrome 1

Organism: Homo sapiens
Source: GenCC gene-disease validity submissions

Genes (1):
- KCNQ1 (potassium voltage-gated channel subfamily Q member 1): strong (autosomal recessive, Labcorp Genetics (formerly Invitae)) PMID:9323054 PMID:19862833; definitive (autosomal recessive, G2P) PMID:9020846 PMID:11226272

Identifier: MONDO:0024540
